Organism: Homo sapiens
Source: Harmonizome dataset COMPARTMENTS Curated Protein Localization Evidence Scores
Set type: cellular component
Association: protein-cellular component associations by integrating evidence from manual literature curation
Measurement: association by literature curation

Genes (1629):
SPPL3 ITGA8 ITGA1 ITGA2 ITGA3 ITGA4 CHST9 CHST8 CHST1 CHST5 CHST7 ITGAV ITGAL ITGAD AAAS MAGT1 B3GAT3 UPK1B LRRC26 NPC1 DAG1 TAP1 TAP2 SLC17A7 SLC17A3
SYP ADAM10 PCSK7 ATP7B GABBR1 NUP107 HLA-B NAT8 ADGRL2 ADGRL3 RTN1 SLN NOTCH4 NOTCH2 RAPGEF2 ADIPOR1 STOM CALY NUP62 OR7A5 GCGR FLRT1 FLRT3 FLRT2 CD28
CD27 OR8B8 BCL2L13 RYK SLC38A1 CDIPT NLGN4X NCR1 OR4D1 ATP10A ATP10D TRABD2A NRCAM SYNGR2 B4GALNT2 NRP2 TAPT1 SLC23A2 FCRL2 HTR1D CHST11 CHST13 CHST12 CHST15 CHST14
SCNN1B SCNN1A GLRB EPHA3 EPHA2 EPHA1 NECTIN1 SLC4A5 SLC4A7 SLC4A1 IGSF8 ITGB1 ITGB3 ITGB2 ITGB5 ITGB7 ITGB8 RAN LY96 TAAR5 ABCB6 ABCB5 ABCB9 ITGA10 ITGA11
CD58 STIM1 C8A EPHA10 HLA-DQA1 HLA-DQA2 SAMD8 CHRNA4 CHRNA7 CHRNA2 CHRNA3 GDAP1 CXADR PCM1 P2RX2 SCARF1 GRIN3A CERK MS4A2 KCNN2 NUP153 CUZD1 MUC12 RASGRP3 P2RY14
XG CRHR1 ST6GAL2 DRD5 ENTPD4 TMEFF2 SGPL1 TNFRSF21 HM13 OXA1L HTR1A SLC11A1 AHCTF1 LARGE1 SLC52A1 SLC52A3 SLC52A2 SLC6A15 CALHM1 HPN ACVR1 IL21R ITM2B DNAJC19 NUP214
CDHR2 FIS1 RHOT1 RHOT2 NOX4 PKHD1L1 ESYT1 ESYT2 ESYT3 CXCR2 DLL1 DLL3 NAALADL1 AQP9 KCNS1 OR2M4 CACNA2D1 BSCL2 ADGRA1 SYNE1 GPR18 KCNMA1 ZNRF3 ADCY7 PLA2R1
ATP2C1 OPRK1 SLC14A1 OXGR1 GRIN1 NUP98 NUP93 SMAD5 SMAD1 CKLF CSF2RB SEH1L EREG ANKLE2 PLSCR1 NUP160 TMEM132D OR51V1 HVCN1 LRRC4C GAL3ST3 GAL3ST4 PRF1 NUP85 CCDC6
STAB1 STAB2 CAV2 CLEC7A KIR3DL1 HS3ST5 TTYH1 GBA2 MET LMTK2 MIA3 CHRFAM7A CYBB FRS2 B4GALT7 CSPG5 PMEPA1 QSOX1 NDC1 ABHD1 FZD8 AMFR NUP43 PTGDR TBC1D20
FUNDC1 TYRO3 SLC27A5 SLC27A2 MME ABCA12 RHBG MAEA AOC3 SCN3B FADS1 JPH3 SLITRK6 LST1 DCSTAMP PEX11A PEX11B CHRM2 LDLRAD4 ATL3 ATL2 ATL1 KCNJ16 MLC1 NUP88
UBIAD1 CD81 CD8A ABCD1 ABCD4 KCNH3 NUP133 VOPP1 IL10RB CELSR2 CELSR1 PTPN5 GPAT4 SLC34A1 SLC34A2 TMPRSS13 SDHC SLC66A1 OR5AC2 GRIK3 GLRA1 ADAM22 SLC19A2 SLC19A3 TRGC2
BCAP31 ERAP1 CLN5 CLN3 CLN8 OR51I1 OR51I2 GPR171 FLNB PGAP6 SGMS2 SGMS1 CREB3 POPDC2 POPDC3 GLE1 JAM2 PSEN1 CACNG8 CACNG3 CACNG6 CACNG7 RANBP17 SLC25A24 MICU1
NRG3 CORIN XPO7 NPC1L1 RDH10 CD34 APCDD1 CD3E CD3G FXYD5 GRM4 GRM6 GRM7 DHRS9 TPR FLT1 COL25A1 SDC4 EMC9 EMC8 EMC3 EMC2 EMC1 EMC7 EMC6
EMC4 ANKH EPHB3 EPHB1 EPHB4 SLC2A10 STEAP2 SLC22A6 CLN6 ABCA2 NMUR2 NMUR1 DERL1 DERL2 DERL3 CHRNB1 CHRNB3 CHRNB2 CHRNB4 HBEGF SCAP SPPL2A SPPL2C SPPL2B ATP2A1
ATP1A4 ATP1A3 KISS1R NAALAD2 HLA-DPA1 CLCN3 CLCN6 RNF139 MYO1C GRIN2B GRIN2A SBF1 SLC37A4 B3GNT1 HLA-DRB3 SLC43A1 TREML1 GPAA1 SLC44A1 SLC44A2 SMDT1 GNRHR GDE1 LEMD3 LEMD2
COL15A1 LGR5 LGR4 TMEM123 SLC35B2 TUSC3 TFR2 INSIG1 ATP8B1 MCOLN1 MX2 ACVRL1 PLP1 OR6A2 MCU SYNGR3 CR2 CR1 G6PC1 SREBF2 KCNIP2 RGPD8 GLRA2 COX18 TMEM70
SLC3A2 ASPRV1 CACNB3 CACNB2 CACNB4 PLPP1 PTGER4 PTGER3 B3GALT1 SENP2 NCKAP1L TRPV5 TRPV4 TRPV6 TRPV1 FGFR4 FGFR2 FGFR3 FGFR1 AVPR2 SLC26A11 RET COA1 COA3 SCN5A
OR5F1 PLEKHB1 SEC13 GPR20 KCNMB3 KCNMB2 KCNMB4 PLXNB1 SNAP25 TNFSF11 ASPH MAN1B1 LBR ORAI1 GABRA2 SEC61B OPRL1 SLC30A5 SCNN1G EIF5A SIGLEC9 SIGLEC1 HSD3B2 ADAM33 SLC16A1
SLC16A7 CACNA1A CACNA1C CACNA1D CACNA1F SLC22A13 PEX19 PEX10 PEX13 PEX16 RNF43 IL17RA M1AP MARCHF6 PTAFR OR10A5 NCF1C TRPC3 TRPC4 TNFSF15 MFF ERN1 EMC10 PKD1L1 NCF1
NCF4 CNTNAP3 CNTNAP2 OR2B6 IFNAR2 IRAK1 ACVR1C GABBR2 OR2S2 TM4SF1 RTN4 RTN2 BACE1 BACE2 LMAN2L TMEM245 DCBLD2 SLC35G2 PCDHB3 PCDHB2 PCDHB6 PCDHB5 PCDHB4 PITPNM3 CD164
CD40LG CCRL2 POPDC1 CX3CL1 PTGES CD1D CD1E CD1A ERG28 OR52A5 ENPEP MADD SLC46A2 SEMA6A SCN2B A4GALT ROBO3 ROBO4 SLC26A1 SLC26A6 LRRC8A GPR55 COLEC12 BNIP3 JAG1
SLC5A7 SARAF MVP ALK KIRREL2 AGTR1 CD5 CD7 CD2 CD9 MAS1L GOLGA5 ATP6V0E2 OR1Q1 GJA1 PLAUR PIGB PIGK PIGS PIGT PIGU PIGV NTRK1 NTRK2 NCSTN
SLC67A1 SLC22A16 SLC22A17 SLC22A14 SLC22A12 SLC22A11 ERBB2 SELENOS PITPNM2 OR51J1 SLC4A10 TOLLIP PEX3 PCDHB14 PTPRU PTPRT PTPRO PTPRM PTPRK DMPK TNFSF13B PCDHB13 PCDHB11 PCDHB10 PCDHB16
SLC25A17 SLC25A13 SLC25A12 DDX19B EDAR TNFRSF19 OR6C3 OR6C2 LRP12 MAS1LP1 PRRG4 PRRG3 PEX12 CD44 IL31RA GAS1 FCGR2B FCGR2C CALCR OR51B5 OR51B4 OR51B6 MMGT1 ICOSLG OR52D1
DOLK CXCL16 HCN1 HCN2 CACNA1S TMEM11 HLA-DRA IFNLR1 CYB561 TEK RER1 MUL1 FLT3LG PI4K2A TLR4 NUP205 UBXN8 RANBP2 SLC9A7 SLC9A1 FAP C1QTNF5 IFNL1 INSRR SLC12A5
SLC12A6 GJD3 NUP42 DISP3 ST3GAL6 OPN4 OPN3 TEX2 OR2D2 MUC3A MFRP ABCB10 KDR SLC22A1 PILRB KL AMOT INSIG2 CD72 OR8G1 OR8G2P OR51M1 GPR37L1 MCUR1 CMKLR1
SCAMP5 SCAMP2 SCAMP1 OR1C1 TAPBP MCM3AP TMPRSS3 TMPRSS4 TMPRSS6 CSGALNACT2 CSGALNACT1 NUP35 NUP37 SLC1A4 MCUB SLC2A9 SLC2A1 CEACAM1 PKD2L2 PKD2L1 ELOVL4 ELOVL1 TECR RHCG SEMA4D
SCN4B KIR2DL3 KIR2DL2 KIR2DL1 SPCS1 ACER2 ACER3 TRPC5 GPR35 APLP2 C1GALT1 MAN1C1 UNC93A ETFDH PTH1R APH1B LNPK SLC8B1 SLC7A10 ITGA9 ITGA5 TRHR ITGAX ITGAM ITGAE
IGF2R ART1 ART3 UPK2 ITGA2B B3GAT1 UPK1A HLA-DQB1 HLA-DQB3 HLA-DQB2 LPAR1 GCNT1 EBP LNPEP SEC61A1 FCER1A TMEM163 EVI2B SLC18A3 SLC18A2 SLC17A4 SLC17A5 SLC17A1 SLC17A2 ADRA2A
ADRA2B ADRA2C SYT6 MARCO SMPD2 NPY2R FKBP1B CNR1 CNR2 ADAM17 CASQ2 ADCY3 ADCY9 SLC22A2 PCDHAC2 OPN1MW KCNA4 KCNA5 KCNA2 KCNA3 KCNA1 BCL2 HFE GPR143 SLC7A6
HLA-A HLA-G HLA-F SLC7A1 ADGRL4 ADGRL1 TSPAN12 TSPAN13 TSPAN16 NMBR POMT1 GPC1 GPC3 GPC4 GPC5 GPC6 CALR CLEC1A CLEC1B CSF1R DCT FAT1 CLEC4A OCA2 NCR3
SCN1B ADGRD2 ADGRD1 HSPD1 MTX1 EMB PDPN GPR65 GPR68 PRPH2 RHBDD1 NLGN1 EPOR HS6ST1 HTR1B AGER GRIA4 EPHA8 EPHA4 MC3R SLC4A4 SLC4A3 IGSF6 ITGB4 ITGB6
EXT1 IL9R RCE1 ABCB4 GOLGB1 KCNV1 CCKBR LRP3 LRP8 MSR1 CHRNA5 CHRNA6 FSHR MUC4 PTH2R RHBDL1 FDFT1 SLC75A1 NPY1R EPGN SLC31A1 SLC31A2 PCDHA10 PCDHA13 P2RX1
P2RX3 P2RX5 P2RX4 P2RX6 FZD10 THBD GRIN3B PCDH12 PVR COL17A1 IL15 MS4A1 RANGAP1 KCNN1 RRH SHISA9 XK CRHR2 OR1E2 TMBIM6 DRD4 DRD3 ENTPD1 TNFRSF10A PROCR
TBXA2R EMP2 EMP1 GABRR1 GABRR2 IL36R TNFRSF25 SLC29A2 SLC29A1 CLEC4M SSR1 SSR2 SLC12A4 DPM3 HTR1E HTR1F CKAP4 OSM NPHS2 NPHS1 HNRNPM SLC6A12 CD52 CD55 TCIRG1
SERINC3 PINK1 NPFFR2 F2RL3 F2RL2 F2RL1 CNTNAP1 SLC6A11 SLC6A14 ELAPOR1 ADAM2 ADAM8 SLC7A9 KLRG1 PRKD1 BPI TPSG1 DCLK1 NOX1 CYSLTR1 PTGIR ICAM3 CXCR3 CXCR6 CXCR5
PALM VNN1 AQP6 AQP7 AQP5 AQP8 ADORA1 ADORA3 SLCO2A1 IRAG2 ADGRA3 ADGRA2 SYNE4 TNF GPR15 GPR12 GPR19 SIT1 TRAPPC10 TOMM40 TM7SF2 GP9 GP5 GP6 MAN1A2
CTLA4 LCT RARG NPY4R GABRB1 GABRB3 KCNA6 SLC14A2 SLC13A2 SLC13A4 BTN2A1 OR10J1 PSAP LRPAP1 BFAR CNPY2 SYPL1 APP APLNR CSF2RA CALCRL OLR1 IL4R ABCG1 ABCG2
PKD2 PKD1 PRKACA KCNK5 KCNK6 KCNK1 KCNK3 LDLR PODXL2 GAL3ST1 FLVCR1 INSR GP1BA GP1BB HS3ST3A1 EDNRA EDNRB APOM MBOAT4 PTPRZ1 STBD1 KEL ECE1 AXL LRRC32
KIR3DL2 IL13RA1 SIGMAR1 HS3ST2 HS3ST1 HTR2A HTR2C NIPSNAP2 MPZL1 SLC40A1 GABRQ GABRE GABRD TM9SF1 TM9SF2 KCNC1 KCNC3 NGFR OR3A2 GRIA3 LY75 ACVR2A ACVR2B CYBA ROR2
ROR1 KPNA5 KPNA4 KPNA3 KPNA1 B4GALT4 GPR50 CSPG4 HCAR2 TSPAN31 SEC22C MGST1 PDGFRA MCTP1 MCTP2 TRIM27 F2R NTSR2 NTSR1 IL1RAP CANX FZD7 FZD9 PTPA CSF3R
MMD SLC24A1 MC5R LPAR2 LPAR3 LPAR4 GPER1 C5AR1 RGR SLC7A8 HLA-C SLC7A7 SLC7A4 SLC7A2 HLA-E IPO7 IPO5 FADS2 ADGRF1 ADGRF2P ADGRF3 ADGRF4 ADGRF5 ROM1 FITM2
FUT7 FUT1 GHR PLXND1 CHRM5 CHRM4 CHRM3 CHRM1 MGAT1 MGAT3 SLC5A3 SLC5A5 HS3ST3B1 KCNJ11 KCNJ10 KCNJ15 KCNJ14 TNFRSF10C TNFRSF10B CLCA2 CLCA1 CLCA4 AQP1 RHAG ATP6V0B
ATP6V0C LAMP1 TRPM5 TRPM1 TRPM2 CD80 CD83 CD82 CD84 CD86 SLC8A1 CD8B CACNA2D4 SLC51A SLC51B NCAM1 NCAM2 KIR2DS4 DGAT2 KCNH4 KCNH1 KCNH2 SLC28A1 CELSR3 CLCNKA
CLCNKB FCAR GPNMB HTR4 ADRA1A ADRA1B ADRA1D GABRG2 GLMP GRIK1 GRIK2 GRIK4 XCR1 XPR1 CASR ADAM23 ADAM29 M6PR MST1R SLC19A1 TAS2R42 TAS2R41 THY1 OPN1SW MMP14
MMP15 MMP16 MMP17 GPRC5A GPRC5C GPR17 OPN1LW ADGRV1 GPR176 RARRES1 LANCL1 SCTR ANPEP LTB4R GALNT2 GALNT3 PSEN2 CD101 VIPR2 VIPR1 ICAM5 ICAM4 ICAM2 ICAM1 MICU2
NUMB SPINT2 SSPN CD226 CLEC2B CLEC2D MRGPRX2 CD33 CD36 FXYD2 FXYD3 FXYD1 CCR10 OR52A1 GRM5 GRM1 MICA TPO FLT4 TSHR ST8SIA1 IL23R TOMM22 SDC1 SGCE
SGCB CNTN2 FLOT1 FOLH1 RAMP1 RAMP3 RAMP2 ABCC1 PHB1 EPHB2 TIE1 RYR2 SLC10A2 GPA33 MC2R SPAG9 TENM1 STEAP1 DSCAM OSMR SLC22A4 SLC22A7 SLC22A3 ABCA7 ABCA3
ABCA1 SCN8A EFNB2 NCR2 TNFSF4 MAS1 MPP3 MPP2 MPP1 PLXNA2 GRPR SPN GOLIM4 ATP2A2 ATP1A2 ATP1A1 NRXN3 NRXN1 ASGR1 SYNDIG1 CLCN1 CLCN5 GALR3 GALR2 GALR1
MRC1 SLC39A13 SLC39A14 MPL MPZ CORO7 GRIN2C IL6ST TAS2R19 TAS2R16 IL2RB IL2RG MMP24 B3GNT3 HLA-DRB1 HLA-DRB4 HLA-DRB5 RHO RHD IL6R PTK7 AGFG1 LGR6 PHEX OR1D4
OR1D2 STX8 TFRC MLNR CX3CR1 CHL1 CLEC5A TRDN CD63 CD69 CD68 KCNE2 KCNE1 KCNE5 SLC28A2 ACKR5 GPR183 SLCO1B1 CA14 CA12 CD74 TGFBR2 YKT6 SLC3A1 MGARP
MBTPS2 CD151 CACNB1 ADRM1 CACNG1 PCDH8 PCDH1 PCDH7 PTGER1 PTGER2 NKG7 TNFRSF9 TNFRSF4 GUCY2D GUCY2F SAMM50 BSG OXTR HAS1 HAS2 HAS3 CA9 TRPV2 PTGFR CRIM1
TRAT1 SDCBP NXT1 BRS3 SLC39A1 SLC39A2 SLC39A6 CEPT1 HCRTR2 TRAM1 VAMP1 VAMP3 VAMP2 SLC23A1 GPR22 GPR21 GPR25 PLXNB2 SLC20A2 SLC20A1 PSENEN PGAP2 GYPA GYPC GYPE
TNFSF12 TNFSF10 SSTR3 SSTR2 SSTR5 SSTR4 ATP1B4 ATP1B2 ATP1B3 ATP1B1 GABRA5 GABRA4 GABRA6 GABRA3 GRIA2 GRIA1 NPY5R NEU3 MUSK SLC30A3 HLA-DPB1 EFNA4 EFNA3 EFNA1 NFAM1
SIGLEC8 SIGLEC6 SIGLEC7 CLPTM1 CD300C OPN1MW2 KTN1 NINJ2 SLC16A8 SLC16A3 SLC16A2 SLC16A4 SLC16A6 LYVE1 CACNA1H CACNA1B CACNA1E SLC15A2 SLC15A1 DDR2 DDR1 KCNJ3 KCNJ2 KCNJ1 KCNJ6
KCNJ5 KCNJ4 KCNJ8 PEX14 CACNG5 GPR137B EDEM1 QRFPR CPT1A OPRD1 UST IL5RA SIRPB1 ECEL1 DOLPP1 NCF2 KCNB2 DEGS1 IFNAR1 TNKS ACVR1B SSTR1 ADGRG4 TM4SF5 SLC25A3
KPNB1 PKP2 WFS1 NOXO1 TPBG NDST2 SLMAP NECTIN2 CD163 MUC1 ADRB2 HOMER1 DPAGT1 HCRTR1 NCMAP CD200 NUP50 NUP54 HTR5A CD276 CD1B CD1C MC4R BTN1A1 CD19
BSND KLRK1 SCN2A LMAN1 LMAN2 ADGRE5 ADGRE1 ADGRE3 ADGRE2 RXFP3 ROBO1 TRO SLC26A2 SLC26A4 GPR52 BNIP1 NPR1 JAG2 CHRNG CHRND CHRNE CDH1 JTB TREM2 MERTK
SLC5A1 SLC5A2 SLC5A6 SLC6A3 SLC6A2 SLC6A1 SLC6A7 SLC6A6 SLC6A5 SLC6A4 SLC6A9 SLC6A8 LAX1 HTR6 HTR7 RAE1 KDELR2 KDELR1 ST14 TNFRSF13B ATP6V1A IL11RA SELPLG LILRA6 KIRREL3
CD99 CD96 CD93 KLRC1 KLRC2 CD6 ADCYAP1R1 ABCC8 ABCC9 ABCC5 ABCC2 ABCC3 RYR1 RYR3 ENPP2 ENPP3 ENPP1 CCKAR TIMM23 SLC33A1 FOLR1 LAPTM5 HRH2 HRH3 HRH1
TMPRSS11D TMPRSS11E EDA GPR75 GGCX FLT3 GJA4 GJA5 GJA8 SLCO1B3 TIMM17B TIMM17A PIGR NTRK3 GPR3 CMKLR2 GPR6 GPR4 PRLHR AKAP6 AKAP9 LTC4S SORT1 TAS2R4 TAS2R5
TAS2R3 BAX NEO1 P2RY2 P2RY1 P2RY6 P2RY4 ADGRE4P MEP1A MEP1B ADAM30 SCARA5 FFAR2 FFAR3 ERBB3 FPR1 FPR2 FPR3 TAS2R30 TMEM59L IZUMO1 IL12RB1 IL12RB2 SECTM1 GABRB2
PCDHA2 PCDHA3 PCDHA1 PCDHA7 PCDHA4 PCDHA5 PCDHA8 MTNR1B MTNR1A PEX2 SLC16A5 GGT5 PTPRS PTPRG PTPRF PTPRD PTPRC PTPRB PTPRA PTPRN PTPRJ PTPRH KCNC4 CACNA1G PCDHB12
PCDHB15 SLC25A15 SLC25A14 SLC25A11 CLDN1 CLDN3 CLDN4 CLDN5 CLDN7 PTGDR2 NAGPA TNFRSF17 TNFRSF1A CCR6 PRRG1 PRRG2 MAL SCN4A CD48 CD47 CD46 CD40 KCNG2 MFSD2A SCN10A
FCER2 CD79B CATSPER4 CATSPER1 CATSPER2 CATSPER3 CATSPERD CATSPERG TRHDE ATP12A SUMO1 LRIT1 ACP5 ACP2 IL17RB VAT1 TACSTD2 S1PR3 S1PR4 TOMM34 IL6 TLR2 TLR3 TLR1 TLR6
TLR8 ADGRG1 IL27RA TPTE

Gene set: integral component of membrane
The component of a membrane consisting of gene products and protein complexes that have some part that penetrates at least one leaflet of the membrane bilayer. This component includes gene products that are buried in the bilayer with no exposure outside the bilayer. (Gene Ontology, GO_0016021)
